mmu-miR-7074-3p
Mus musculus, DIANA-TarBase v9

Targets supported by HITS-CLIP (3):
- Bend4 (BEN domain containing 4)
- Hif1a (hypoxia inducible factor 1, alpha subunit)
- Prss8 (serine protease 8 (prostasin))
